# Immune cell, Lung

Organism: Mus musculus
Source: CellMarker 2.0
Tissue: Lung
Condition: normal

Marker genes (64):
- Adap2os (ArfGAP with dual PH domains 2, opposite strand): reported as Gm11206; single-cell sequencing (PMID 26600239)
- Alox5ap (arachidonate 5-lipoxygenase activating protein): single-cell sequencing (PMID 26600239)
- Apobec1 (apolipoprotein B mRNA editing enzyme, catalytic polypeptide 1): single-cell sequencing (PMID 26600239)
- Apoe (apolipoprotein E): single-cell sequencing (PMID 26600239)
- Arhgdib (Rho, GDP dissociation inhibitor beta): single-cell sequencing (PMID 26600239)
- Bcl2a1d (B cell leukemia/lymphoma 2 related protein A1d): single-cell sequencing (PMID 26600239)
- Ccl9 (C-C motif chemokine ligand 9): single-cell sequencing (PMID 26600239)
- Cd53 (CD53 antigen): review (PMID 30427276); single-cell sequencing (PMID 26600239)
- Cd68 (CD68 antigen): single-cell sequencing (PMID 26600239)
- Cd86 (CD86 antigen): single-cell sequencing (PMID 26600239)
- Clec4a2 (C-type lectin domain family 4, member a2): single-cell sequencing (PMID 26600239)
- Clec7a (C-type lectin domain family 7, member a): single-cell sequencing (PMID 26600239)
- Coro1a (coronin, actin binding protein 1A): single-cell sequencing (PMID 26600239)
- Cotl1 (coactosin like F-actin binding protein 1): single-cell sequencing (PMID 26600239)
- Csf1r (colony stimulating factor 1 receptor): single-cell sequencing (PMID 26600239)
- Csf2rb (colony stimulating factor 2 receptor, beta, low-affinity (granulocyte-macrophage)): single-cell sequencing (PMID 26600239)
- Cst3 (cystatin C): single-cell sequencing (PMID 26600239)
- Ctsb (cathepsin B): single-cell sequencing (PMID 26600239)
- Ctsc (cathepsin C): single-cell sequencing (PMID 26600239)
- Ctsd (cathepsin D): single-cell sequencing (PMID 26600239)
- Ctss (cathepsin S): review (PMID 30427276); single-cell sequencing (PMID 26600239)
- Cybb (cytochrome b-245, beta polypeptide): review (PMID 30427276); single-cell sequencing (PMID 26600239)
- Dab2 (disabled 2, mitogen-responsive phosphoprotein): single-cell sequencing (PMID 26600239)
- Efhd2 (EF hand domain containing 2): single-cell sequencing (PMID 26600239)
- F13a1 (coagulation factor XIII, A1 subunit): single-cell sequencing (PMID 26600239)
- Fcer1g (Fc receptor, IgE, high affinity I, gamma polypeptide): review (PMID 30427276); single-cell sequencing (PMID 26600239)
- Fcgr1 (Fc receptor, IgG, high affinity I): single-cell sequencing (PMID 26600239)
- Fcgr2b (Fc receptor, IgG, low affinity IIb): review (PMID 30427276); single-cell sequencing (PMID 26600239)
- Fermt3 (fermitin family member 3): single-cell sequencing (PMID 26600239)
- Fth1 (ferritin heavy polypeptide 1): single-cell sequencing (PMID 26600239)
- Fyb1 (FYN binding protein 1): single-cell sequencing (PMID 26600239)
- Hexa (hexosaminidase A): single-cell sequencing (PMID 26600239)
- Ifi203 (interferon activated gene 203): single-cell sequencing (PMID 26600239)
- Ifi204 (interferon activated gene 204): single-cell sequencing (PMID 26600239)
- Ifi207 (interferon activated gene 207): reported as AI607873; single-cell sequencing (PMID 26600239)
- Igsf6 (immunoglobulin superfamily, member 6): single-cell sequencing (PMID 26600239)
- Irag2 (inositol 1,4,5-triphosphate receptor associated 2): reported as Lrmp; single-cell sequencing (PMID 26600239)
- Laptm5 (lysosomal-associated protein transmembrane 5): single-cell sequencing (PMID 26600239)
- Lcp2 (lymphocyte cytosolic protein 2): review (PMID 30427276); single-cell sequencing (PMID 26600239)
- Lgmn (legumain): single-cell sequencing (PMID 26600239)
- Lilrb4a (leukocyte immunoglobulin-like receptor, subfamily B, member 4A): reported as Lilrb4; single-cell sequencing (PMID 26600239)
- Ly86 (lymphocyte antigen 86): single-cell sequencing (PMID 26600239)
- Lyz2 (lysozyme 2): single-cell sequencing (PMID 26600239)
- Milr1 (mast cell immunoglobulin like receptor 1): single-cell sequencing (PMID 26600239)
- Mrc1 (mannose receptor, C type 1): single-cell sequencing (PMID 26600239)
- Ms4a6c (membrane-spanning 4-domains, subfamily A, member 6C): single-cell sequencing (PMID 26600239)
- Ms4a6d (membrane-spanning 4-domains, subfamily A, member 6D): single-cell sequencing (PMID 26600239)
- Ncf2 (neutrophil cytosolic factor 2): single-cell sequencing (PMID 26600239)
- Ncf4 (neutrophil cytosolic factor 4): single-cell sequencing (PMID 26600239)
- Ptafr (platelet-activating factor receptor): single-cell sequencing (PMID 26600239)
- Ptprc (protein tyrosine phosphatase receptor type C): experiment (PMID 32059772, 34546975)
- Pycard (PYD and CARD domain containing): single-cell sequencing (PMID 26600239)
- Rac2 (Rac family small GTPase 2): single-cell sequencing (PMID 26600239)
- Rassf4 (Ras association (RalGDS/AF-6) domain family member 4): single-cell sequencing (PMID 26600239)
- Runx1 (runt related transcription factor 1): single-cell sequencing (PMID 26600239)
- Sirpa (signal-regulatory protein alpha): single-cell sequencing (PMID 26600239)
- Slfn2 (schlafen 2): single-cell sequencing (PMID 26600239)
- Tlr2 (toll-like receptor 2): single-cell sequencing (PMID 26600239)
- Tpd52 (tumor protein D52): single-cell sequencing (PMID 26600239)
- Trem2 (triggering receptor expressed on myeloid cells 2): single-cell sequencing (PMID 26600239)
- Trpv2 (transient receptor potential cation channel, subfamily V, member 2): single-cell sequencing (PMID 26600239)
- Tyrobp (TYRO protein tyrosine kinase binding protein): single-cell sequencing (PMID 26600239)
- Uckl1 (uridine-cytidine kinase 1-like 1): single-cell sequencing (PMID 26600239)
- Unc93b1 (unc-93 homolog B1, TLR signaling regulator): single-cell sequencing (PMID 26600239)

Cell Ontology: CL:0000738
Papers: SINCERA: A Pipeline for Single-Cell RNA-Seq Profiling Analysis. PLoS computational biology 2015 (PMID 26600239) | Building and Regenerating the Lung Cell by Cell. Physiological reviews 2019 (PMID 30427276) | Epithelial Vegfa Specifies a Distinct Endothelial Population in the Mouse Lung. Developmental cell 2020 (PMID 32059772) | Single cell transcriptomic analysis of murine lung development on hyperoxia-induced damage. Nature communications 2021 (PMID 33692365) | Transcription factor FOXF1 identifies compartmentally distinct mesenchymal cells with a role in lung allograft fibrogenesis. The Journal of clinical investigation 2021 (PMID 34546975)
